Organism: Mus musculus
Source: TransmiR v3, ChIP-seq

Level 1: binding at a predicted promoter (1):
mmu-mir-6236

Transcription factor: Ruvbl1 (RuvB-like AAA ATPase 1)
